Organism: Homo sapiens
Source: Harmonizome dataset GO Biological Process Annotations 2025
Set type: biological process
Association: gene-biological process associations from curated gene annotations
Measurement: association by literature curation

Genes (39):
- NUP188 (nucleoporin 188)
- NUP93 (nucleoporin 93)
- POM121 (POM121 transmembrane nucleoporin)
- NUP50 (nucleoporin 50)
- RGS14 (regulator of G protein signaling 14)
- NUP35 (nucleoporin 35)
- AHCTF1 (AT-hook containing transcription factor 1)
- NUP58 (nucleoporin 58)
- GLE1 (GLE1 RNA export mediator)
- NUP160 (nucleoporin 160)
- SEC13 (SEC13 homolog, nuclear pore and COPII component)
- NUP205 (nucleoporin 205)
- RBM15B (RNA binding motif protein 15B)
- NUP107 (nucleoporin 107)
- NUP98 (nucleoporin 98 and 96 precursor)
- AAAS (aladin WD repeat nucleoporin)
- NUP43 (nucleoporin 43)
- TPR (translocated promoter region, nuclear basket protein)
- NUP37 (nucleoporin 37)
- NUP42 (nucleoporin 42)
- NUP62 (nucleoporin 62)
- NUP155 (nucleoporin 155)
- NUP210 (nucleoporin 210)
- NDC1 (NDC1 transmembrane nucleoporin)
- NUP88 (nucleoporin 88)
- NUP133 (nucleoporin 133)
- ANP32A (acidic nuclear phosphoprotein 32 family member A)
- XPO1 (exportin 1)
- RANBP2 (RAN binding protein 2)
- RNASE7 (ribonuclease A family member 7)
- NUP54 (nucleoporin 54)
- NUP153 (nucleoporin 153)
- NUP214 (nucleoporin 214)
- NUP85 (nucleoporin 85)
- CITED1 (Cbp/p300 interacting transactivator with ED-rich tail 1)
- SEH1L (SEH1 like nucleoporin)
- NPM1 (nucleophosmin 1)
- HCLS1 (hematopoietic cell-specific Lyn substrate 1)
- RSRC1 (arginine and serine rich coiled-coil 1)

Gene set: nuclear transport
The directed movement of substances into, out of, or within the nucleus. (Gene Ontology, GO_0051169)
Link: http://amigo.geneontology.org/amigo/term/GO:0051169
